negative regulation of membrane hyperpolarization (GO:1902631)
Rattus norvegicus, miEAA, GO Annotations indirect mature

microRNAs (1):
- rno-miR-145-5p
